Organism: Homo sapiens
Source: Harmonizome dataset Pathway Commons Protein-Protein Interactions
Set type: interacting protein
Association: protein-protein associations from low-throughput or high-throughput protein-protein interaction data
Measurement: association by data aggregation

Genes (17):
CEBPA, CEBPE, HLA-C, JUN, CEBPG, DBP, DEDD, RELA, KAT2A, EPAS1, ATF4, DDIT3, JUNB, AKAP19, ATXN1, MAFF, DAZAP2

Gene set: BATF2
basic leucine zipper transcription factor, ATF-like 2.  (NCBI Entrez Gene Database, 116071)
Link: http://www.ncbi.nlm.nih.gov/gene/116071
